Organism: Drosophila melanogaster
Source: FlyEnrichr library GO Biological Process 2018
Set type: genes annotated to a Gene Ontology biological process

Genes (41):
- Vm26Ac (Vitelline membrane 26Aac)
- tkv (thickveins)
- fs(2)ltoPP43 (female sterile (2) ltoPP43)
- Cp7Fb (Chorion protein b at 7F)
- Cp36 (Chorion protein 36)
- Cad99C (Cadherin 99C)
- polybromo (polybromo)
- CG12517 (uncharacterized protein)
- CG1077 (uncharacterized protein)
- sax (saxophone)
- chif (chiffon)
- CG32642 (uncharacterized protein)
- CG13998 (uncharacterized protein)
- Ilp8 (Insulin-like peptide 8)
- spir (spire)
- Fs(2)Ket (Female sterile (2) Ketel)
- capu (cappuccino)
- Vm32E (Vitelline membrane 32E)
- Cp7Fa (Chorion protein a at 7F)
- CG4066 (uncharacterized protein)
- fs(1)N (female sterile (1) Nasrat)
- Muc12Ea (Mucin 12Ea)
- CG13299 (uncharacterized protein)
- slmb (supernumerary limbs)
- Vml (Vitelline membrane-like)
- CG15721 (uncharacterized protein)
- psd (palisade)
- CG12716 (uncharacterized protein)
- dpp (decapentaplegic)
- Pxt (Peroxinectin-like)
- clos (closca)
- dec (defective chorion)
- bun (bunched)
- dup (double parked)
- Vm26Ab (Vitelline membrane 26Ab)
- Mur11Da (Mucin related 11Da)
- Cp7Fc (Chorion protein c at 7F)
- fs(1)M3 (female sterile (1) M3)
- CG14187 (uncharacterized protein)
- Cyp18a1 (Cytochrome P450 18a1)
- Vm26Aa (Vitelline membrane 26Aa)

Set: chorion-containing eggshell formation (GO:0007304)
